# G01614ZM

Organism: Homo sapiens
Source: Enrichr library GlyGen Glycosylated Proteins 2022
Set type: proteins carrying a glycan
Resource: https://www.glygen.org/

Genes (22):
APOC3 CGA CGB3 CHGA EPO GP1BA GYPA GYPB GYPC IFNA2 IL2 LPA MMP9 MUC1 PLG PRG4 PTPRC SHBG SPN THPO VWF ZP3
